GO term: ubiquitin-like protein conjugating enzyme binding
Species: Rattus norvegicus
Database: Gene Ontology annotations
Description: Binding to a ubiquitin-like protein conjugating enzyme such as ubiquitin conjugating enzyme.
Identifier: GO:0044390
Synonyms: E2 protein ligase binding; small protein conjugating enzyme binding
Parent terms: is a enzyme binding
Child terms with annotated genes: ubiquitin conjugating enzyme binding (26)
Aspect: molecular function
Evidence codes: IEA electronic annotation; ISO sequence orthology; ISS sequence or structural similarity

Genes annotated directly (7):
- Uba2 (ubiquitin-like modifier activating enzyme 2): enables, IEA; ISO
- Tcerg1 (transcription elongation regulator 1): enables, ISO
- Park7 (Parkinsonism associated deglycase): enables, ISS; ISO
- Rps3 (ribosomal protein S3): enables, ISO
- Ube3d (ubiquitin protein ligase E3D): enables, ISO
- Rnf185 (ring finger protein 185): enables, IEA; ISO
- Rps3l1 (ribosomal protein S3 like 1): enables, IEA

Further genes annotated to more specific terms (25):
Zmym2 Prkn Marchf7 Grik2 Ube2v1 Rnf180 Ube2v1l1 Arih1 Trim72 Tollip Rasd2 Rnf40 Rnf4 Aup1 Traf6 Marchf6 Siah2 Rnf19b Ankib1 Rnf217 Arih2 Siah1 Rnf125 Ppara Foxl2
